Organism: Homo sapiens
Source: Harmonizome dataset CORUM Protein Complexes
Set type: protein complex
Association: protein-protein complex associations from curated complexes
Measurement: association by literature curation

Genes (11):
- HPS6 (HPS6 biogenesis of lysosomal organelles complex 2 subunit 3)
- HPS3 (HPS3 biogenesis of lysosomal organelles complex 2 subunit 1)
- BLOC1S4 (biogenesis of lysosomal organelles complex 1 subunit 4)
- HPS5 (HPS5 biogenesis of lysosomal organelles complex 2 subunit 2)
- BLOC1S5 (biogenesis of lysosomal organelles complex 1 subunit 5)
- BLOC1S1 (biogenesis of lysosomal organelles complex 1 subunit 1)
- BLOC1S6 (biogenesis of lysosomal organelles complex 1 subunit 6)
- DTNBP1 (dystrobrevin binding protein 1)
- BLOC1S2 (biogenesis of lysosomal organelles complex 1 subunit 2)
- BLOC1S3 (biogenesis of lysosomal organelles complex 1 subunit 3)
- SNAPIN (SNAP associated protein)

Set: BLOC1-BLOC2 complex
Link: http://mips.helmholtz-muenchen.de/genre/proj/corum/complexdetails.html?id=654
